Organism: Homo sapiens
Source: Enrichr library Reactome 2022
Set type: genes taking part in a curated pathway
Resource: https://reactome.org/download-data

Genes (127):
ANAPC1, ANAPC10, ANAPC11, ANAPC15, ANAPC16, ANAPC2, ANAPC4, ANAPC5, ANAPC7, CDC16, CDC23, CDC26, CDC27, CDC45, CDC6, CDC7, CDK2, CDT1, DBF4, FZR1, GMNN, H2AB1, H2AC14, H2AC19, H2AC20,
H2AC4, H2AC6, H2AC7, H2AJ, H2AX, H2AZ1, H2AZ2, H2BC1, H2BC11, H2BC12, H2BC12L, H2BC13, H2BC14, H2BC15, H2BC17, H2BC21, H2BC26, H2BC3, H2BC4, H2BC5, H2BC9, H3-3B, H3C13, H3C7, H4C15,
KPNA1, KPNA6, KPNB1, MCM10, MCM3, MCM4, MCM5, MCM6, MCM7, MCM8, ORC3, ORC4, ORC5, ORC6, POLA1, POLA2, POLE, POLE2, POLE3, POLE4, POLR1A, POLR1B, PRIM1, PRIM2, PSMA1,
PSMA2, PSMA3, PSMA4, PSMA5, PSMA6, PSMA7, PSMB1, PSMB10, PSMB2, PSMB3, PSMB4, PSMB5, PSMB6, PSMB7, PSMB8, PSMB9, PSMC1, PSMC2, PSMC3, PSMC4, PSMC5, PSMC6, PSMD10, PSMD11, PSMD12,
PSMD13, PSMD14, PSMD2, PSMD3, PSMD4, PSMD5, PSMD6, PSMD7, PSMD8, PSMD9, PSME1, PSME2, PSME3, PSMF1, RPA3, RPA4, RPS27A, SEM1, SLC25A15, SLC25A2, UBA52, UBB, UBC, UBE2C, UBE2D1,
UBE2E1, UBE2S

Gene set: DNA Replication Pre-Initiation R-HSA-69002
